Organism: Bos taurus
Source: Gene Ontology annotations
Aspect: molecular function
Evidence codes: IBA biological aspect of ancestor; IEA electronic annotation

Genes annotated directly (1):
- UAP1: enables, IEA; IBA

GO term: UDP-N-acetylglucosamine diphosphorylase activity
Catalysis of the reaction: N-acetyl-alpha-D-glucosamine 1-phosphate + UTP = diphosphate + UDP-N-acetyl-alpha-D-glucosamine.
Identifier: GO:0003977
Synonyms: UDP-N-acetylglucosamine pyrophosphorylase activity
Parent terms: is a uridylyltransferase activity
